Organism: Homo sapiens
Source: Enrichr library DepMap CRISPR GeneDependency CellLines 2023
Set type: genes whose CRISPR knockout reduces the fitness of a cancer cell line
Resource: https://depmap.org/

Genes (429):
PFAS, ICE2, RSPH9, DNLZ, AGAP9, VPS45, TOMM70, MED25, IMMT, UFL1, NAA30, ERBB2, RBIS, EGFR, REV1, ATIC, VPS29, NUPR2, KCNK7, COXFA4, VPS53, GRHL2, PUM1, GOLGA6L6, TAPT1,
TUBD1, SLC4A7, YEATS2, GPATCH1, ZBTB7A, DDA1, FZR1, HNRNPA1, AMBRA1, TBL1XR1, TNPO1, LCE1B, LEMD2, RFK, GCSH, ARHGEF7, MED19, SUZ12, PTDSS1, RABL2A, UBA6, H3C4, ALDOC, E2F3, SETD2,
CACNB3, ASCC3, AHCYL1, UBR5, BTAF1, CABP4, GCN1, IMPDH2, CEPT1, NCOA4, ENO1, PPME1, GET1, PIK3R4, GGNBP2, SDHAF1, SDHA, ERCC6L, UBE2V1, HSF1, FOSL1, NFE2L3, KIF14, NSMCE1, CEP131,
PNKP, ZNF91, KATNB1, TAF5L, KDM8, SLC7A5, SCAF1, NASP, PRCC, BRCA2, VCPIP1, PGLS, IDH3A, SNRNP48, PARN, PCYT2, ASPM, EIF3K, SLC2A1, TAF1D, TADA3, PRDM10, MAEA, UQCC3, MLX,
FAM120A, SPAG5, CUL2, LENG1, MED10, CMIP, NRBF2, MPRIP, CMC1, MED7, TOX4, RAB6A, FOXO3, TRMT61A, LRRC37B, SOX9, CAD, RTTN, FBXL18, DHRS13, AIFM1, TAFAZZIN, HNRNPA2B1, BCS1L, ARNT,
NUP58, HNRNPA3, SGO2, OST4, KRAS, RRAGA, UBE2Z, KRABD5, TEN1, VTI1B, NONO, EFR3A, RBM33, NAA35, SPOP, UFM1, POM121, CNOT2, ARPC2, CHMP1A, KCTD10, WDR26, VPS26A, RPRD2, RPRD1B,
PIAS1, UNC119, LGALS9, NIBAN2, ZC3H3, PBRM1, EIF4E2, GFM1, ALDH18A1, NAMPT, EAF1, STIP1, GLRX5, G6PD, H3-3B, GLMN, TSLIG3B, DHX35, SHC1, NOSIP, HUS1, PMM2, ATXN10, PPCS, ALG10B,
GNPNAT1, GART, DHODH, PLEKHM1, STXBP3, IQGAP1, DSTN, POLE4, C9orf78, IFITM2, FADD, RBM12, LRRC37A2, MED15, HSD17B12, MRE11, TNS3, MBTPS2, ZZZ3, H3C11, VPS16, ISCA1, KEAP1, RBM10, DCTN1,
MTR, PPP6R3, GOLGA8R, RANBP1, TPK1, PDCD5, COA5, BET1, CABIN1, PHF12, SLC38A2, TUBE1, NDUFV1, NDE1, ORC3, GET4, CAND1, LGALS9B, SNX15, ZNF468, EIPR1, FLII, CNOT7, LSM14A, ATP2B1,
PIF1, SUPT20H, DOT1L, DHX29, HSP90AA1, KAT2A, CIMAP3, TTC5, UXS1, MED16, CEP55, ILK, KMT2D, PGP, UFC1, MARK2, UQCRB, METTL1, SPACDR, TAF6L, TXNRD1, SUCO, IGLON5, CCNC, ADAT3,
GGTLC1, TAF13, CNN2, RGPD4, GPI, TADA2B, MED23, RASGRP2, TPRKB, KMT2A, RRP36, TIPARP, COASY, SACK1H, RANBP3, INTS14, CTDNEP1, CFAP410, OTUD5, SLC29A2, MRPS27, VAC14, FCHO2, CWC25, UTP14A,
RGP1, NSMCE2, NKAPD1, C1D, MCMBP, ARF1, SETDB1, HMGXB3, APC, SPATA31A7, ADAT2, YTHDF2, NACA2, EXOC4, ADSS2, LCMT1, TRIP12, WASF2, PITRM1, EIF5B, TEDC1, MPI, DCPS, PTBP1, KRTAP5-1,
CHTF8, KPNA2, ARHGAP11A, NPEPPS, LENG8, SLC20A1, ITGB1, PDCL3, DPY19L2, WDR73, PRPF39, TUBB4B, SREK1, CDC42SE1, CCDC144A, CTNNB1, TIAL1, ANAPC13, UMPS, CDC25B, TSPYL5, ZC3H13, INTS13, TBC1D10C, FH,
SDHB, RABIF, UBA5, AASDHPPT, BRPF1, TXNDC17, GDI2, POLR1G, RB1CC1, ZNF699, PARS2, UBE2H, C18ORF21, POLE3, WDR89, CDK6, DDX1, PGM3, GPR137, TRAPPC14, ARID2, KIF20B, RTRAF, FPGS, HAPSTR1,
ZNRD2, AMY2A, DLST, GMNN, PSMG1, WDR4, KRTAP5-3, CAMLG, MED13, BAP1, MED24, TADA1, CORO6, JUNB, PPP6C, CDC50A, RAB10, EIF2AK4, RPIA, TRIM28, GNB1, TUFM, RAB35, VEZT, COG4,
DIAPH3, MTCH2, USE1, MIMS1, NCKAP1, CSDE1, OTUB1, SEPTIN11, CCL7, ANKRD49, TEFM, BRI3, AQP7, UBE2S, MEN1, BLTP2, PNISR, SPINT2, BRAT1, C1orf162, VTN, THOC6, CTBP2, ARMC5, MTHFD1,
ALX3, PDK2, TCF7L2, TRNAU1AP, E2F1, CXXC1, BARHL2, INTS15, SEPHS1, DICER1, TGFBR1, ARHGAP29, UGP2, XRCC2, STX4, THRAP3, ZC3H4, CDK8, MMACHC, KLF5, MICOS10, TKT, SVBP, ZBTB7B, ASNS,
STT3A, RIMKLB, GRK2, VPS52

Gene list: TGBC18TKB
